GO term: GAC codon-amino acid adaptor activity
Species: Candida albicans SC5314
Database: Gene Ontology annotations
Description: A triplet codon-amino acid adaptor activity that recognizes a GAC codon.
Identifier: GO:0033458
Parent terms: is a triplet codon-amino acid adaptor activity
Aspect: molecular function
Evidence codes: ISM sequence model; ISS sequence or structural similarity

Genes annotated directly (7):
- tD(GUC)2 (tRNA-Asp): enables, ISM PMID:9023104
- tD(GUC)3 (tRNA-Asp): enables, ISM PMID:9023104
- tD(GUC)4 (tRNA-Asp): enables, ISM PMID:9023104
- tD(GUC)5 (tRNA-Asp): enables, ISM PMID:9023104
- tD(GUC)6 (tRNA-Asp): enables, ISM PMID:9023104
- tD(GUC)7 (tRNA-Asp): enables, ISM PMID:9023104
- tD(GUC)8mt: enables, ISM PMID:9023104; ISS PMID:15449175
